Organism: Homo sapiens
Source: Harmonizome dataset PhosphoSitePlus Substrates of Kinases
Set type: kinase
Association: substrate-kinase associations from low-throughput or high-throughput phosphoproteomics data
Measurement: association by data aggregation

Genes (8):
CCNH, E2F1, H3C1, SMAD1, SMAD3, STAT1, STAT3, STAT5A

Gene set: CDK8
cyclin-dependent kinase 8. The protein encoded by this gene is a member of the cyclin-dependent protein kinase (CDK) family. CDK family members are highly similar to the gene products of Saccharomyces cerevisiae cdc28, and Schizosaccharomyces pombe cdc2, and are known to be important regulators of cell cycle progression. This kinase and its regulatory subunit cyclin C are components of the RNA polymerase II holoenzyme complex, which phosphorylates the carboxy-terminal domain (CTD) of the largest subunit of RNA polymerase II. This kinase has also been shown to regulate transcription by targeting the CDK7/cyclin H subunits of the general transcription initiation factor IIH (TFIIH), thus providing a link between the 'Mediator-like' protein complexes and the basal transcription machinery. [provided by RefSeq, Jul 2008] (NCBI Entrez Gene Database, 1024)
Link: http://www.ncbi.nlm.nih.gov/gene/1024
